PMC8797064-CTM2-12-e692-s001.xlsx-Pairs Up-Reg miRNA-gene-Gene Name
Homo sapiens, Enrichr library Rummagene signatures

Study: PMC8797064
Set type: gene sets mined from supplementary tables of open-access papers
Resource: https://rummagene.com/

Labelled up (73):
- AGTR1 (angiotensin II receptor type 1)
- ASCL2 (achaete-scute family bHLH transcription factor 2)
- BMF (Bcl2 modifying factor)
- C1QB (complement C1q B chain)
- C5AR1 (complement C5a receptor 1)
- C5AR2 (complement C5a receptor 2)
- CCR5 (C-C motif chemokine receptor 5)
- CHAC1 (ChaC glutathione specific gamma-glutamylcyclotransferase 1)
- COLGALT1 (collagen beta(1-O)galactosyltransferase 1)
- CREBBP (CREB binding lysine acetyltransferase)
- CXCR4 (C-X-C motif chemokine receptor 4)
- DMGDH (dimethylglycine dehydrogenase)
- DTD2 (D-aminoacyl-tRNA deacylase 2)
- EBI3 (Epstein-Barr virus induced 3)
- ESRRB (estrogen related receptor beta)
- ETV4 (ETS variant transcription factor 4)
- ETV5 (ETS variant transcription factor 5)
- F2RL3 (F2R like thrombin or trypsin receptor 3)
- FAM167B (family with sequence similarity 167 member B)
- FGD3 (FYVE, RhoGEF and PH domain containing 3)
- GTF2H3 (general transcription factor IIH subunit 3)
- HLX (H2.0 like homeobox)
- IL10RA (interleukin 10 receptor subunit alpha)
- IL17RA (interleukin 17 receptor A)
- IRAK2 (interleukin 1 receptor associated kinase 2)
- JADE2 (jade family PHD finger 2)
- JAK3 (Janus kinase 3)
- KLHL6 (kelch like family member 6)
- LAIR1 (leukocyte associated immunoglobulin like receptor 1)
- LAIR2 (leukocyte associated immunoglobulin like receptor 2)
- LAT2 (linker for activation of T cells family member 2)
- LSMEM1 (leucine rich single-pass membrane protein 1)
- MAFB (MAF bZIP transcription factor B)
- MAFF (MAF bZIP transcription factor F)
- MAP3K13 (mitogen-activated protein kinase kinase kinase 13)
- MRPS16 (mitochondrial ribosomal protein S16)
- MT1X (metallothionein 1X)
- MT2A (metallothionein 2A)
- MTHFD2 (methylenetetrahydrofolate dehydrogenase (NADP+ dependent) 2, methenyltetrahydrofolate cyclohydrolase)
- MYBPH (myosin binding protein H)
- MYO7A (myosin VIIA)
- NDUFB5 (NADH:ubiquinone oxidoreductase subunit B5)
- NPC1L1 (NPC1 like intracellular cholesterol transporter 1)
- NPFFR1 (neuropeptide FF receptor 1)
- PABPC1L (poly(A) binding protein cytoplasmic 1 like)
- PARVG (parvin gamma)
- PIM3 (Pim-3 proto-oncogene, serine/threonine kinase)
- PLA2G7 (phospholipase A2 group VII)
- POLE (DNA polymerase epsilon, catalytic subunit)
- POU2F2 (POU class 2 homeobox 2)
- PRX (periaxin)
- PSTPIP2 (proline-serine-threonine phosphatase interacting protein 2)
- RBM47 (RNA binding motif protein 47)
- RBM6 (RNA binding motif protein 6)
- RCOR1 (REST corepressor 1)
- RHBDF2 (rhomboid 5 homolog 2)
- RNASET2 (ribonuclease T2)
- RUNX1 (RUNX family transcription factor 1)
- SCIN (scinderin)
- SERPINF2 (serpin family F member 2)
- SESN2 (sestrin 2)
- SIGLEC10 (sialic acid binding Ig like lectin 10)
- SIGLEC11 (sialic acid binding Ig like lectin 11)
- SIGLEC16 (sialic acid binding Ig like lectin 16 (gene/pseudogene))
- SLC11A1 (solute carrier family 11 member 1)
- SLC2A5 (solute carrier family 2 member 5)
- SLC36A1 (solute carrier family 36 member 1)
- SLC38A2 (solute carrier family 38 member 2)
- ST14 (ST14 transmembrane serine protease matriptase)
- TENT4A (terminal nucleotidyltransferase 4A)
- TLR2 (toll like receptor 2)
- TREM2 (triggering receptor expressed on myeloid cells 2)
- USPL1 (ubiquitin specific peptidase like 1)
